Organism: Homo sapiens
Source: Harmonizome dataset Reactome Pathways 2024
Set type: pathway
Association: protein-pathway associations from curated pathways
Measurement: association by literature curation

Genes (34):
ACAT1, ACO2, CS, CSKMT, DLD, DLST, FH, FXN, IDH2, IDH3A, IDH3B, IDH3G, ISCA1, ISCA2, ISCU, KGD4, LYRM4, MDH2, NFS1, NNT, OGDH, SDHA, SDHAF1, SDHAF2, SDHAF3,
SDHAF4, SDHB, SDHC, SDHD, SIRT3, SUCLA2, SUCLG1, SUCLG2, TRAP1

Gene list: Citric acid cycle (TCA cycle)
Link: https://reactome.org/PathwayBrowser/#/R-HSA-71403
